Organism: Homo sapiens
Source: Probes & Drugs

Targets (5):
- ADORA1 (adenosine A1 receptor): biochemical pActivity 5.76
- ADORA2A (adenosine A2a receptor): biochemical pActivity 5.37
- MAOA (monoamine oxidase A): biochemical pActivity 5.99
- MAOB (monoamine oxidase B): biochemical pActivity 6.14
- PKM (pyruvate kinase M1/2): biochemical pActivity 5.1

Compound: PD183265
